Organism: Homo sapiens
Source: Harmonizome dataset GO Biological Process Annotations 2015
Set type: biological process

Genes (112):
- IFNA14 (interferon alpha 14)
- MYO1F (myosin IF)
- RNF8 (ring finger protein 8)
- PLA2G3 (phospholipase A2 group III)
- NKX2-3 (NK2 homeobox 3)
- UNC13D (unc-13 homolog D)
- IFNA7 (interferon alpha 7)
- FOXP1 (forkhead box P1)
- CD86 (CD86 molecule)
- CCL3 (C-C motif chemokine ligand 3)
- F2RL1 (F2R like trypsin receptor 1)
- ICAM1 (intercellular adhesion molecule 1)
- TYROBP (transmembrane immune signaling adaptor TYROBP)
- SEMA4A (semaphorin 4A)
- IFNA6 (interferon alpha 6)
- IFNA5 (interferon alpha 5)
- ANXA3 (annexin A3)
- IFNK (interferon kappa)
- MSH6 (mutS homolog 6)
- TP53 (tumor protein p53)
- SBNO2 (strawberry notch homolog 2)
- GATA3 (GATA binding protein 3)
- IFNA4 (interferon alpha 4)
- ABL1 (ABL proto-oncogene 1, non-receptor tyrosine kinase)
- STX11 (syntaxin 11)
- RORA (RAR related orphan receptor A)
- PIK3CG (phosphatidylinositol-4,5-bisphosphate 3-kinase catalytic subunit gamma)
- MSH2 (mutS homolog 2)
- BATF (basic leucine zipper ATF-like transcription factor)
- BCL3 (BCL3 transcription coactivator)
- IL18R1 (interleukin 18 receptor 1)
- LILRB1 (leukocyte immunoglobulin like receptor B1)
- IFNE (interferon epsilon)
- PTGER4 (prostaglandin E receptor 4)
- TNFSF18 (TNF superfamily member 18)
- TICAM1 (TIR domain containing adaptor molecule 1)
- HSPD1 (heat shock protein family D (Hsp60) member 1)
- PLCL2 (phospholipase C like 2)
- KIT (KIT proto-oncogene, receptor tyrosine kinase)
- PLCG2 (phospholipase C gamma 2)
- IFNW1 (interferon omega 1)
- CPLX2 (complexin 2)
- MLH1 (mutL homolog 1)
- PIK3CD (phosphatidylinositol-4,5-bisphosphate 3-kinase catalytic subunit delta)
- GPR183 (G protein-coupled receptor 183)
- RELB (RELB proto-oncogene, NF-kB subunit)
- S100A13 (S100 calcium binding protein A13)
- TLR3 (toll like receptor 3)
- IFNA8 (interferon alpha 8)
- LEF1 (lymphoid enhancer binding factor 1)
- CD180 (CD180 molecule)
- SWAP70 (switching B cell complex subunit SWAP70)
- GAPT (GRB2 binding adaptor protein, transmembrane)
- ITFG2 (integrin alpha FG-GAP repeat containing 2)
- ATP7A (ATPase copper transporting alpha)
- IFNA10 (interferon alpha 10)
- LCP1 (lymphocyte cytosolic protein 1)
- IFNA17 (interferon alpha 17)
- RORC (RAR related orphan receptor C)
- SYK (spleen associated tyrosine kinase)
- EXOSC6 (exosome component 6)
- IFNA21 (interferon alpha 21)
- SH2D1B (SH2 domain containing 1B)
- AICDA (activation induced cytidine deaminase)
- PSEN2 (presenilin 2)
- MILR1 (mast cell immunoglobulin like receptor 1)
- IFNG (interferon gamma)
- IFNB1 (interferon beta 1)
- SLC11A1 (solute carrier family 11 member 1)
- RNF168 (ring finger protein 168)
- EOMES (eomesodermin)
- EXOSC3 (exosome component 3)
- LGALS8 (galectin 8)
- VAMP7 (vesicle associated membrane protein 7)
- CX3CR1 (C-X3-C motif chemokine receptor 1)
- CD40LG (CD40 ligand)
- MRGPRX2 (MAS related GPR family member X2)
- VAMP8 (vesicle associated membrane protein 8)
- RC3H2 (ring finger and CCCH-type domains 2)
- NBN (nibrin)
- RASGRP1 (RAS guanyl releasing protein 1)
- RC3H1 (ring finger and CCCH-type domains 1)
- LAT (linker for activation of T cells)
- PSEN1 (presenilin 1)
- GBF1 (golgi brefeldin A resistant guanine nucleotide exchange factor 1)
- STXBP2 (syntaxin binding protein 2)
- EXO1 (exonuclease 1)
- PTK2B (protein tyrosine kinase 2 beta)
- IFNA16 (interferon alpha 16)
- RPS6 (ribosomal protein S6)
- PI4K2A (phosphatidylinositol 4-kinase type 2 alpha)
- CD1C (CD1c molecule)
- ERCC1 (ERCC excision repair 1, endonuclease non-catalytic subunit)
- IL4 (interleukin 4)
- DOCK2 (dedicator of cytokinesis 2)
- ADA (adenosine deaminase)
- VAMP2 (vesicle associated membrane protein 2)
- LGALS1 (galectin 1)
- LIG4 (DNA ligase 4)
- KLRF2 (killer cell lectin like receptor F2)
- RAB27A (RAB27A, member RAS oncogene family)
- PRKCE (protein kinase C epsilon)
- LAT2 (linker for activation of T cells family member 2)
- STXBP3 (syntaxin binding protein 3)
- LBP (lipopolysaccharide binding protein)
- CHGA (chromogranin A)
- PYCARD (PYD and CARD domain containing)
- IL12B (interleukin 12B)
- ITGAL (integrin subunit alpha L)
- TLR4 (toll like receptor 4)
- XRCC4 (X-ray repair cross complementing 4)
- FCER1G (Fc epsilon receptor Ig)

Gene list: cell activation involved in immune response
A change in the morphology or behavior of a cell resulting from exposure to an activating factor such as a cellular or soluble ligand, leading to the initiation or perpetuation of an immune response. (Gene Ontology, GO_0002263)
Link: http://amigo.geneontology.org/amigo/term/GO:0002263
